Disease: autosomal hemophilia A
Species: Danio rerio
Database: Alliance of Genome Resources disease annotations
Description: A hemophilia characterized by autosomal inheritance of a Factor VIII deficiency.
Identifier: DOID:0111823
Synonyms: autosomal factor VIII deficiency
Parent terms: is a autosomal genetic disease; is a hemophilia; is a factor VIII deficiency
Evidence codes: IEA electronic annotation

Associated genes (1):
- f8 (coagulation factor VIII, procoagulant component): implicated via orthology, IEA based on F8 (Hsa), F8 (Rno)
